# Alcohol or Other Drugs use

Organism: Homo sapiens
Source: Enrichr library DisGeNET
Set type: genes associated with a disease
Resource: https://www.disgenet.org

Genes (23):
COMT, FAAH, SLC6A4, LTA, SLC6A3, GABRA2, DRD4, ACACA, ADRA2A, PTGS2, DRD2, HOMER1, ABCB1, MAOA, ALDH2, NCAM1, OPRM1, CHRM2, BMS1, AVP, WWC1, CHRNA5, ARSD
